Phenotype: chemical compound accumulation: increased (sphingolipid)
Species: Saccharomyces cerevisiae S288C
Database: Saccharomyces Genome Database phenotype annotations
Parent terms: is a chemical compound accumulation: increased

Genes whose perturbation gives this phenotype (7):
- LCB1 (serine C-palmitoyltransferase LCB1): repressible, classical genetics, diazaborine (10μg/ml), diazaborine treatment, a ribosome maturation inhibitor, causes a slight increase in the levels of co PMID:41619027
- ORM2 (sphingolipid homeostasis protein ORM2): null, classical genetics, during diauxic shift PMID:23286903
- LCB4 (sphinganine kinase LCB4): null, classical genetics, during diauxic shift PMID:23286903
- CSG2 (mannosylinositol phosphorylceramide synthase regulatory subunit): null, classical genetics, nitrogen starvation, increased accumulation of bioactive sphingolipids PMID:37349354
- RSB1 (phospholipid-translocating ATPase RSB1): overexpression, classical genetics, myriocin (0.07μg/ml), increased levels of complex sphingolipids in myriocin-treated cells where levels are reduced PMID:39104838
- YPC1 (phytoceramidase): null, classical genetics PMID:10702247
- ORM1 (sphingolipid homeostasis protein ORM1): null, classical genetics, during diauxic shift PMID:23286903
